lymphoplasmacytic lymphoma
Xenopus tropicalis, Alliance of Genome Resources disease annotations

A B-cell lymphoma characterized by the accumulation of monoclonal cells in the bone marrow and peripheral lymphoid tissues, and associated with the production of serum immunoglobulin M (IgM) monoclonal protein.

Identifier: DOID:0060901
Synonyms: familial Waldenstrom's macroglobulinaemia; familial Waldenstrom macroglobulinaemia; familial Waldenstrom macroglobulinemia; familial Waldenstroms macroglobulinaemia; immunocytoma; lymphoplasmacytic lymphoma with IgM gammopathy
Parent terms: is a lymphoproliferative syndrome; is a vascular hemostatic disease; is a plasma cell neoplasm; is a B-cell lymphoma; is a Paraproteinemias; is a macroglobulinemia
Evidence codes: IEA electronic annotation

Associated genes (8):
- cxcr4 (C-X-C motif chemokine receptor 4): implicated via orthology, IEA based on CXCR4 (Hsa)
- gpx3 (glutathione peroxidase 3): marker via orthology, IEA based on GPX3 (Hsa)
- il10 (interleukin 10): implicated via orthology, IEA based on IL10 (Hsa)
- il6 (interleukin 6): implicated via orthology, IEA based on IL6 (Hsa)
- irf4 (interferon regulatory factor 4): marker via orthology, IEA based on IRF4 (Hsa)
- LOC116406858 (high affinity immunoglobulin gamma Fc receptor I-like): implicated via orthology, IEA based on FCGR3A (Hsa)
- LOC116406860 (Fc receptor-like protein 3): implicated via orthology, IEA based on FCGR3A (Hsa)
- myd88 (myeloid differentiation primary response 88): implicated via orthology, IEA based on MYD88 (Hsa)
